# MP:0000422 delayed hair appearance

Organism: Mus musculus
Source: Enrichr library MGI Mammalian Phenotype 2017
Set type: genes associated with a phenotype

Genes (16):
- Alk (anaplastic lymphoma kinase)
- Alx4 (aristaless-like homeobox 4)
- Egfr (epidermal growth factor receptor)
- Eml1 (echinoderm microtubule associated protein like 1)
- CTSV
- Lbr (lamin B receptor)
- Spta1 (spectrin alpha, erythrocytic 1)
- Map1b (microtubule-associated protein 1B)
- Acp2 (acid phosphatase 2, lysosomal)
- RNR2
- Sox18 (SRY (sex determining region Y)-box 18)
- Edaradd (EDAR associated via death domain)
- Thra (thyroid hormone receptor alpha)
- Ass1 (argininosuccinate synthetase 1)
- Atf4 (activating transcription factor 4)
- Grhl1 (grainyhead like transcription factor 1)
